microRNA set: TRIM11
Species: Homo sapiens
Database: miEAA, miRTarBase mature

microRNAs (2):
- hsa-miR-17-5p
- hsa-miR-24-3p
